Disease: Bowen-Conradi syndrome
Species: Danio rerio
Database: Alliance of Genome Resources disease annotations
Description: A syndrome that is characterized by growth delays, failure to thrive and malformations of the head and face that results in infantile death, has material basis in homozygous mutation in the EMG1 gene on chromosome 12p13.
Identifier: DOID:0050684
Synonyms: Bowen-Conradi Hutterite syndrome; Bowen Hutterite syndrome; BWCNS
Parent terms: is a autosomal recessive disease; is a syndrome; is a Fetal Growth Retardation; is a Psychomotor Disorders
Evidence codes: IEA electronic annotation

Associated genes (1):
- emg1 (EMG1 N1-specific pseudouridine methyltransferase): implicated via orthology, IEA based on EMG1 (Hsa), EMG1 (Sce), Emg1 (Mmu)
